Organism: Homo sapiens
Source: DisGeNET, all sources
Class: Disease or Syndrome

Score below 0.1, mostly text-mined (7):
- GRN (granulin precursor)
- CXCL1 (C-X-C motif chemokine ligand 1)
- IL1B (interleukin 1 beta)
- LBP (lipopolysaccharide binding protein)
- MSR1 (macrophage scavenger receptor 1)
- TLR2 (toll like receptor 2)
- MIR155 (microRNA 155)

Disease: Peritoneal Infection
UMLS: C0851980
